Organism: Homo sapiens
Source: Harmonizome dataset CCLE Cell Line Gene Expression Profiles
Set type: cell line
Association: gene-cell line associations by differential expression of gene across cell lines
Measurement: gene expression by microarray

High expression (288):
GPR137, PI4K2A, VEGFB, XPA, H2AX, C8orf58, MRPS12, SAC3D1, IFRD2, RBBP8, PATL1, SH2D5, BAD, RMC1, FBXO27, FBXO17, CAPNS1, PPME1, DRAP1, PKN3, ACAT2, TXNRD3, SFTA1P, PTPN23, PAF1,
CENPT, PDHB, DYSF, MVD, PAK4, MARCHF4, BANF1, ADISSP, ZNF829, PSMD8, SAMD4B, CDK10, CENPA, DAOA-AS1, LAMTOR1, SARS2, DNAJB6, CKAP2L, GAS8-AS1, CCNB1, DCTD, TAF6L, CCDC86, VN1R2, RGS10,
CHRNB1, GNPDA1, LINC00486, ZFP82, TXNRD2, KPNB1, PRMT3, TSLIG3C, CMIP, INPP5E, POC1A, UAP1, PFDN4, EEF1AKMT1, CTPS1, COX8A, UBQLN3, TSSC4, TFE3, DAGLB, RAD23B, MVK, SCN5A, WTIP, CATSPERZ,
MED29, TMEM115, C5orf47, RBP7, DXO, MCRS1, RIC8A, KIFC1, CNNM1, POLR2L, SH3BP5L, SIRT2, RAB1B, PRKCE, IMPACT, DAP, HRAS, GLRX3, GH2, PSMD13, ACTR1B, ZNF568, CYP20A1, PSMD2, RNF26,
SPC25, CUL7, PHF1, ADGRE3, PYDC1, SNRPB, NDC80, FBXW11, PCID2, RELA, TRIM42, BAG6, IDI1, TAS2R3, CENPN, HACL1, ZNF527, POLR2E, TMEM14C, OTUB1, LOC100130938, SSRP1, DHCR7, LSM14B, STK25,
TMEM18, CHMP1A, HMGCS1, NHP2, PDILT, ERAL1, OR2W1, ACD, PRIMPOL, FLJ16779, DRC8, ZNF569, ADI1, PDPR, TGM2, RNF126, EPHA10, TLR8, UFSP2, SKA3, CFAP20, EMC8, GTPBP4, DAW1, NCAPG,
TLCD5, TRAV8-3, LRP3, TRAPPC2L, ATP5F1D, SEH1L, MAEA, BRIX1, STX5, UAP1L1, ACTRT3, ELK1, FBXL17, PCIF1, PGBD3, SHC1, ZW10, TMEM14B, AURKA, RPP40, WDR82, MYH7, EXOSC7, PPP2R5D, ING2,
LOC100507391, MC5R, SQLE, C19orf44, SLC25A22, ZNF567, ZBED11, CYC1, KATNB1, DNAI2, PTDSS2, UBE2C, LOC285889, VPS35, ZSCAN12P1, SPATC1, BRD7, KISS1, TRMT11, HEMK2, DHODH, RIMS2, LETM2, ECT2, TUBB6,
FANCA, FAM241B, TMEM40, NIP7, PSMD6, COTL1, VPS4A, NUDT21, DHX30, HMOX1, CASP3, ALOXE3, CDK16, WWOX, WDR87, MAP2K2, DMKN, UBR4, BOK, EIF3K, NIF3L1, LSM2, EHD1, SIPA1L3, GRIK1-AS1,
MEN1, BRSK2, AKR1E2, LINC00901, CAPZA3, CCDC102A, RPL35A, ZNF165, ST6GALNAC4, EPG5, KRTAP4-8, BRI3, GTPBP6, VARS1, PDP2, CAPN7, BRD2, FPGS, AIMP2, PTPMT1, CLPTM1L, CLTA, FUNDC1, UCP2, AFG3L1P,
LRRC20, OR14J1, MRPL15, ADAMTSL4, TMEM126B, MT4, PRELID3A, HCRT, POLR2C, TMEM170A, TOLLIP, AAMP, UNC119, ELP6, TLE4, GCFC2, FAM131A, BTF3, TBC1D5, CDC27, FKBP8, PTBP1, ERICH6, TUBA1C, SORBS3,
PCA3, WWC2-AS2, ORC2, DNPH1, ZNF875, DEF8, PRKAR2A, TMEM126A, LOC100505718, NAE1, NDUFS6, LOC340357, DTYMK

Low expression (111):
- RAB2B (RAB2B, member RAS oncogene family)
- NEK9 (NIMA related kinase 9)
- WDR90 (WD repeat domain 90)
- IL26 (interleukin 26)
- TNF (tumor necrosis factor)
- CYB561D1 (cytochrome b561 family member D1)
- TMEM167B (transmembrane protein 167B)
- CETP (cholesteryl ester transfer protein)
- JUNB (JunB proto-oncogene, AP-1 transcription factor subunit)
- CCIN (calicin)
- ZNF18 (zinc finger protein 18)
- BRWD3 (bromodomain and WD repeat domain containing 3)
- DRAM2 (DNA damage regulated autophagy modulator 2)
- MEP1A (meprin A subunit alpha)
- FBLN2 (fibulin 2)
- HPSE2 (heparanase 2 (inactive))
- SMAD4 (SMAD family member 4)
- SMARCA4 (SWI/SNF related BAF chromatin remodeling complex subunit ATPase 4)
- USP8 (ubiquitin specific peptidase 8)
- COX19 (cytochrome c oxidase assembly factor COX19)
- ZBTB33 (zinc finger and BTB domain containing 33)
- CSNK1A1P1 (casein kinase 1 alpha 1 pseudogene 1)
- MAP2K4 (mitogen-activated protein kinase kinase 4)
- SLCO1C1 (solute carrier organic anion transporter family member 1C1)
- DBT (dihydrolipoamide branched chain transacylase E2)
- LOC100506498
- PWRN1 (Prader-Willi region non-protein coding RNA 1)
- SSR4 (signal sequence receptor subunit 4)
- ANKRA2 (ankyrin repeat family A member 2)
- PSORS1C3 (psoriasis susceptibility 1 candidate 3)
- ZNF221 (zinc finger protein 221)
- ANKRD19P (ankyrin repeat domain 19, pseudogene)
- FSHB (follicle stimulating hormone subunit beta)
- MCEE (methylmalonyl-CoA epimerase)
- PCK2 (phosphoenolpyruvate carboxykinase 2, mitochondrial)
- TUT4 (terminal uridylyl transferase 4)
- TLE3 (TLE family member 3, transcriptional corepressor)
- NTS (neurotensin)
- PRAM1 (PML-RARA regulated adaptor molecule 1)
- UBE2U (ubiquitin conjugating enzyme E2 U)
- ME2 (malic enzyme 2)
- TPH1 (tryptophan hydroxylase 1)
- SLC7A14 (solute carrier family 7 member 14)
- IQCN (IQ motif containing N)
- VCF1 (VCP nuclear cofactor family member 1)
- ATP7A (ATPase copper transporting alpha)
- TRHR (thyrotropin releasing hormone receptor)
- SEC22B (SEC22 homolog B, vesicle trafficking protein)
- PHOX2B (paired like homeobox 2B)
- LOC145783
- PTAR1 (protein prenyltransferase alpha subunit repeat containing 1)
- LOC200772
- PRR14L (proline rich 14 like)
- CREBBP (CREB binding lysine acetyltransferase)
- MTF1 (metal regulatory transcription factor 1)
- CCDC106 (coiled-coil domain containing 106)
- IRAK4 (interleukin 1 receptor associated kinase 4)
- AKAP13 (A-kinase anchoring protein 13)
- FNDC11 (fibronectin type III domain containing 11)
- RXRG (retinoid X receptor gamma)
- WNT8B (Wnt family member 8B)
- SFRP5 (secreted frizzled related protein 5)
- PLXNB1 (plexin B1)
- LDHB (lactate dehydrogenase B)
- ZNF436-AS1 (ZNF436 antisense RNA 1)
- TMCO2 (transmembrane and coiled-coil domains 2)
- EDEM3 (ER degradation enhancing alpha-mannosidase like protein 3)
- ZNF766 (zinc finger protein 766)
- TEX14 (testis expressed 14, intercellular bridge forming factor)
- USP3 (ubiquitin specific peptidase 3)
- PRDM2 (PR/SET domain 2)
- ID3 (inhibitor of DNA binding 3)
- GALNT9 (polypeptide N-acetylgalactosaminyltransferase 9)
- PDZD7 (PDZ domain containing 7)
- CCL7 (C-C motif chemokine ligand 7)
- CNIH3 (cornichon family AMPA receptor auxiliary protein 3)
- ST20 (suppressor of tumorigenicity 20)
- REM2 (RRAD and GEM like GTPase 2)
- TSC22D3 (TSC22 domain family member 3)
- PLAC9 (placenta associated 9)
- H3C4 (H3 clustered histone 4)
- KCNJ8 (potassium inwardly rectifying channel subfamily J member 8)
- PPFIA4 (PPFI scaffold protein A4)
- ATG4A (autophagy related 4A cysteine peptidase)
- TMEM167A (transmembrane protein 167A)
- SURF1 (SURF1 cytochrome c oxidase assembly factor)
- HMCN2 (hemicentin 2)
- CFAP57 (cilia and flagella associated protein 57)
- CHD2 (chromodomain helicase DNA binding protein 2)
- SLC27A3 (solute carrier family 27 member 3)
- DDX43 (DEAD-box helicase 43)
- RPTOR (regulatory associated protein of MTOR complex 1)
- FREM1 (FRAS1 related extracellular matrix 1)
- PABIR3 (PABIR family member 3)
- GLS (glutaminase)
- CLDN2 (claudin 2)
- TAS2R5 (taste 2 receptor member 5)
- SPATA17 (spermatogenesis associated 17)
- IQCC (IQ motif containing C)
- AMER1 (APC membrane recruitment protein 1)
- SKAP1 (src kinase associated phosphoprotein 1)
- RNFT1 (ring finger protein, transmembrane 1)
- MYO1G (myosin IG)
- MS4A8 (membrane spanning 4-domains A8)
- USP7 (ubiquitin specific peptidase 7)
- PIAS1 (protein inhibitor of activated STAT 1)
- VILL (villin like)
- FAM215A (family with sequence similarity 215 member A)
- EP300 (EP300 lysine acetyltransferase)
- BPIFA2 (BPI fold containing family A member 2)
- MEF2A (myocyte enhancer factor 2A)

Gene set: PATU8988T
